# Adenocarcinoma, Clear Cell

Organism: Homo sapiens
Source: Harmonizome dataset HuGE Navigator Gene-Phenotype Associations
Set type: phenotype
Association: gene-phenotype associations by automated GWAS curation
Measurement: genetic association by text-mining

Genes (25):
- GSTT1 (glutathione S-transferase theta 1)
- KLK3 (kallikrein related peptidase 3)
- CYP1B1 (cytochrome P450 family 1 subfamily B member 1)
- KLK10 (kallikrein related peptidase 10)
- TP53 (tumor protein p53)
- BRAF (B-Raf proto-oncogene, serine/threonine kinase)
- BRCA2 (BRCA2 DNA repair associated)
- POLB (DNA polymerase beta)
- ANKLE1 (ankyrin repeat and LEM domain containing 1)
- GSTM1 (glutathione S-transferase mu 1)
- ESR2 (estrogen receptor 2)
- ESR1 (estrogen receptor 1)
- KRAS (KRas proto-oncogene, GTPase)
- CYP1A1 (cytochrome P450 family 1 subfamily A member 1)
- L1CAM (L1 cell adhesion molecule)
- PIK3CA (phosphatidylinositol-4,5-bisphosphate 3-kinase catalytic subunit alpha)
- PGR (progesterone receptor)
- XRCC1 (X-ray repair cross complementing 1)
- BRCA1 (BRCA1 DNA repair associated)
- NRAS (NRAS proto-oncogene, GTPase)
- GSTP1 (glutathione S-transferase pi 1)
- PPP2R1A (protein phosphatase 2 scaffold subunit Aalpha)
- IL6 (interleukin 6)
- BABAM1 (BRISC and BRCA1 A complex member 1)
- ARID1A (AT-rich interaction domain 1A)
